waved hair
Mus musculus, Mouse Genome Informatics, Mammalian Phenotype annotations of single-gene genotypes

hair or fur having undulations or a sinusoidal shape

Identifier: MP:0000410
Synonyms: wavy hair
Parent terms: is a abnormal coat appearance

Genes whose perturbation gives this phenotype (49):
- Cal7: Cal7/Cal7<+>
- Rgsc977: Rgsc977/Rgsc977<+>
- Tgm3 (transglutaminase 3, E polypeptide): Tgm3<we-4J>/Tgm3<we-4J>; Tgm3<we>/Tgm3<we>; Tgm3<m1Btlr>/Tgm3<m1Btlr>; 3 more
- Foxe1 (forkhead box E1): Foxe1<tm1Rdl>/Foxe1<tm1Rdl> PMID:15367491
- Scr (scruffy): Scr/Scr<+>; Scr/Scr
- frzl: frzl/frzl
- Fblim1 (filamin binding LIM protein 1): Cal/?
- skc46: skc46/skc46
- cpy (crimpy): cpy/cpy
- Adam17 (a disintegrin and metallopeptidase domain 17): Adam17<woe>/Adam17<woe> PMID:16332269; Adam17<m1Btlr>/Adam17<m1Btlr> PMID:21041656
- Hag: Hag/Hag<+> PMID:12399393
- Krt10 (keratin 10): Krt10<M1Btlr>/?
- Tuft1 (tuftelin 1): Tuft1<tm1a(KOMP)Wtsi>/Tuft1<tm1a(KOMP)Wtsi> PMID:37716648
- Tgfa (transforming growth factor alpha): Tgfa<tm1Ard>/Tgfa<tm1Ard> PMID:8477444; Tgfa<tm1Unc>/Tgfa<tm1Unc> PMID:8477445; Tgfa<wa1-5J>/Tgfa<wa1-5J>; 1 more
- Trpv3 (transient receptor potential cation channel, subfamily V, member 3): Trpv3<tm1.2Clph>/Trpv3<tm1.2Clph> PMID:20403327
- Krt27 (keratin 27): Krt27<Re-wc>/Krt27<+>; Krt27<Re-wc>/Krt27<Re-wc>; Krt27<stpm>/Krt27<stpm>
- calre: calre/calre
- Cal6: Cal6/Cal6<+>
- Rgsc851: Rgsc851/Rgsc851<+>
- Lrrc8a (leucine rich repeat containing 8A VRAC subunit A): Lrrc8a<tm1.1Geha>/Lrrc8a<tm1.1Geha> PMID:24752297
- Wc2: Wc2/?
- mc (marcel): mc/mc
- Krt25 (keratin 25): Krt25<Re>/Krt25<Re>; Krt25<Re>/Krt25<+>; Krt25<Re>/Krt25<Re> PMID:17920809; 3 more
- Wc (waved coat): Wc/Wc<+>
- wal (waved alopecia): wal/wal PMID:16028229
- Cal3: Cal3/?
- Ets2 (Ets proto-oncogene 2, transcription factor): Ets2<tm1Rgo>/Ets2<tm1Rgo> PMID:9573048
- Atp7a (ATPase, copper transporting, alpha polypeptide): Atp7a<Mo-dp2>/Atp7a<+>
- Ppp1r13l (protein phosphatase 1, regulatory subunit 13 like): Ppp1r13l<wa3>/Ppp1r13l<wa3> PMID:15661756; Ppp1r13l<wa3-J>/Ppp1r13l<wa3-J> PMID:28069640; Ppp1r13l<woe2>/Ppp1r13l<woe2> PMID:22928477
- Gata3 (GATA binding protein 3): Gata3<jal>/Gata3<jal> PMID:10439272
- Cal5: Cal5/Cal5<+>
- wa1l: wa1l/wa1l
- Sack1g (scaffolding CK1 anchoring protein G): Fam83g<wly>/Fam83g<wly>
- Cal8: Cal8/Cal8<+>
- Mhdacco2: Mhdacco2/Mhdacco2<+>
- Rgsc961: Rgsc961/Rgsc961<+>
- Rgsc1453: Rgsc1453/Rgsc1453
- Krt71 (keratin 71): Krt71<Ca-16J>/Krt71<+>; Krt71<Rgsc689>/? PMID:14573483; Krt71<Cal4>/?; 24 more
- Ophn1 (oligophrenin 1): Ophn1<Wtgr>/Ophn1<+>
- Wf: Wf/Wf<+>; Wf/Wf
- Rgsc1583: Rgsc1583/Rgsc1583<+>
- Mhdarco008: Mhdarco008/Mhdarco008
- Cal2: Cal2/?
- Egfr (epidermal growth factor receptor): Egfr<wa2>/Egfr<wa2> PMID:5142632; Egfr<Mhdadsk5>/Egfr<Mhdadsk5> PMID:12533510; Egfr<Mhdadsk5>/Egfr<+> PMID:12533510; 3 more
- Re (rex): Re<Ri>/Re<Ri>; Re<3J>/Re<+>; Re<3J>/Re<3J>; 2 more
- Liph (lipase H): Liph<tm1Aoki>/Liph<tm1Aoki> PMID:21857648
- rgsc1816: rgsc1816/rgsc1816
- wccw: wccw/wccw
- Sgk3 (serum/glucocorticoid regulated kinase 3): Sgk3<tm1Dpea>/Sgk3<tm1Dpea> PMID:15240817; Sgk3<fz>/Sgk3<fz> PMID:14779004; Sgk3<fz-Mdf>/Sgk3<fz-Mdf> PMID:17914447; 3 more
